Organism: Xenopus laevis
Source: Gene Ontology annotations
Aspect: biological process
Evidence codes: IMP mutant phenotype; ISS sequence or structural similarity

Genes annotated directly (2):
- nup93.L (nucleoporin 93kDa L homeolog): acts upstream of or within, ISS
- nup153.L (nucleoporin 153kDa L homeolog): acts upstream of or within, IMP PMID:26051542

Shown not to apply (1):
- tpr.S (translocated promoter region, nuclear basket protein S homeolog): acts upstream of or within, ISS

GO term: nuclear pore complex assembly
The aggregation, arrangement and bonding together of a set of components to form a nuclear pore complex.
Identifier: GO:0051292
Synonyms: NPC assembly; nuclear pore assembly; nuclear pore biogenesis; nuclear pore biosynthesis; nuclear pore complex biogenesis; nuclear pore complex biosynthesis
Parent terms: is a nuclear pore organization; is a pore complex assembly
